# Basophil, Kidney

Organism: Mus musculus
Source: CellMarker 2.0
Tissue: Kidney
Condition: normal

Marker genes (5):
- Ccr3 (C-C motif chemokine receptor 3): experiment (PMID 30826016)
- Cd33 (CD33 molecule): experiment (PMID 30826016)
- Cd44 (CD44 antigen): experiment (PMID 30826016)
- Cd69 (CD69 antigen): experiment (PMID 30826016)
- Il3ra (interleukin 3 receptor, alpha chain): experiment (PMID 30826016)

Cell Ontology: CL:0000767
Papers: Representation and relative abundance of cell-type selective markers in whole-kidney RNA-Seq data. Kidney international 2019 (PMID 30826016)
